# BRD4 (bromodomain containing 4) (part 3 of 6)

Organism: Homo sapiens
Source: TFLink, small- and large-scale evidence

Targets, continued:
POM121, IGHJ5, STAB2, DYNC1H1, STK10, HNRNPDL, ZNF853, POLR1A, RGS2, NFKBIA, TXNDC5, DPY19L3, RAI1, AZIN1, TMEM9B, NXPH3, DPY19L1, PLD3, BUB1, LYPD3, COL10A1, OR4K14, CLN6, SYNGR1, DPF3,
PACRG, TGFB1, UTP3, ERCC3, LZTS2, LBR, CD276, ZAR1L, VAMP3, SNX20, PF4V1, RNASE10, ASB8, C9, SH2D2A, HSF2BP, ZNF711, UCN3, OR1M1, FUBP1, NCOA6, TLR5, ZNF77, INAFM1, ATP6V0D2,
BTBD8, GNPNAT1, PLGRKT, NRXN3, MAPDA, ITPRIPL2, HES1, TMEM204, MAGEB10, S100A14, SOX4, PLBD2, CCDC136, TRPT1, ZNF135, IGFL4, HOXA9, KCNA5, MTNR1B, ANKK1, SERPINA7, SETD5, C5orf52, UQCC3, ACTG2,
EFCAB13, ICMT, MRPS31, IQANK1, CD164, ERVW-1, GPC5, HDAC10, FAM47E, TAF5L, ATP6V0C, FGFRL1, PAK3, TUBAL3, OTOA, TRAT1, IRF6, CD59, ZNF404, FOXJ3, EME2, FCGR1A, RGS9, ST8SIA4, ADAMTS10,
SCUBE1, OSCP1, APOC1, SLC23A3, FAM9B, REDIC1, GUCY2D, AGBL5, RGPD3, BARX1, OXER1, MTMR3, KRT26, MCF2L, IGLV3-10, SMARCC2, FAHD1, CCL23, CD37, PCDHGC4, WDR83OS, BCL2L12, SEMA3D, METTL14, CYFIP2,
NR3C1, CNGA2, ZNF597, B4GALNT4, CFAP299, RAB6B, APOE, C5AR2, TRAM2, OR10G7, RUNX2, NMT2, SFT2D2, ST8SIA2, P2RY1, TLR8, MAPK1IP1L, DMRTA1, TSGA13, HEXA, FGG, MADD, TRPC5OS, ZNF32, TP53INP2,
RASA1, CLK2, NMB, MT3, GK3, SDK2, SARAF, SCNM1, ADAMTS6, KIAA1549, CCL2, ACYP2, EGFL8, ACOX3, ANO4, SARM1, TRIM5, KLF11, LILRA6, TPBG, PRSS36, R3HDM2, SNED1, MATR3, UCHL5,
VPS37A, MITF, UBE2D4, HTR5A, VPS9D1, RBM20, ACKR4, CWC25, SLC6A15, AZIN2, SCLY, SCRIB, UGT1A5, MDN1, ZNF773, MMP14, EHBP1, PPFIA2, CORO1B, ULK2, ELAPOR2, FAM174B, NUFIP2, ZNF592, PMAIP1,
ATP10D, PSG9, IRF2BP1, BDH1, THNSL2, GSTA4, ZBTB43, SUSD4, PIM3, GTF2E2, CEP20, ZMYM4, SIRAL1, FBXO42, LPXN, ATXN7, DNAJB13, IL18R1, COX7A2, PRR23C, BRCC3, DNAJB12, USP8, TMEM63C, CPA1,
MAPKAPK2, JMJD7, JPT1, SNRNP25, ESYT1, PDHA2, METTL5, GIPC2, EXOC1, NT5C2, ENOSF1, PPL, EHMT1, CHRM4, LRRC69, NLRX1, PCSK6, SLC18A3, FAM222A, PATE2, CEP350, DCTN6, TMEM51, ZNF763, MEX3A,
HLA-DOA, ME3, SLC25A30, BIN3, TUBA8, TNFRSF11B, CA13, GOLM2, UBA1, C22orf39, PODN, XKR5, TENT2, ZNF22, TMEM143, DHX8, RPS5, SYNJ2BP-COX16, CFAP61, GALNT18, RNF113B, CDH20, TMEM123, SIRPA, CUL3,
DMGDH, NT5DC3, FKSG59, PNPLA4, SLC25A52, CA10, REP15, TCAIM, GRB14, LPAR6, LAIR1, TMEM39B, FGFR2, PWP2, BTF3, ACP1, ST6GALNAC1, C18orf54, CD180, RPL17, TAP1, FKBP9, AAAS, DMXL2, DEPDC5,
NDUFS4, OCA2, INSL6, RNF187, C1orf94, CST8, ANP32A, CIB4, UCKL1, GRAMD1A, HIPK1, DENND4C, NPFFR1, ACBD3, CHGB, TMEM190, RPS26, RTF2, GFM2, SECISBP2L, TBK1, ZNF106, SLC25A42, DGKI, UBXN10,
ZIC2, SLC66A3, MASP2, MEF2B, RBM39, NR1I2, KCNB1, MGLL, ZNF583, C20orf141, PSMD7, ESX1, SNAPIN, ING1, ACSM5, CNIH3, CETN1, AGAP2, PCDHA3, CLDN9, PHF20L1, OR2H1, ZBTB42, PFAS, WDR55,
TCF23, ANKRD30B, QARS1, ERBB4, TRBV28, MORN2, H2BK1, IL3, MYNN, ZNF251, TGM7, C12orf57, TMEM35B, TSTD2, GTF2H3, ERC1, MYOM2, ESCO2, GCDH, POM121C, HOMER1, DRICH1, SRSF1, POLR2B, H3-5,
PRSS50, ATP6V1C1, PLIN4, NIT2, CLASP1, DOCK9, OVCH1, ECM1, CPSF4, PXYLP1, SLC35F4, SPR, ZDHHC13, ABCC12, IGHV4-39, GPR20, ERCC2, MCRIP1, CYP2W1, SLC23A1, KRTAP10-8, LY6D, CCDC33, MANSC4, CENPW,
SPC25, ALAS1, SHLD1, ETFRF1, YTHDC2, ZEB1, OPA3, SLC25A33, HRH3, SLC22A7, ZNF446, POP4, PDE7B, CCDC34, MPRIP, PTPRQ, ZMYM2, CLP1, PLIN2, RTL5, HRH1, RAMP3, ZNF367, TMEM109, TRIM11,
SNRK, ABCG4, DTX1, SRXN1, SLC26A6, LCN2, GDPD2, ZNF730, MCTS1, YWHAZ, CCND3, LAYN, RPH3A, GPR25, KCNIP4, SLC12A9, RUFY3, DEF6, KRT32, TACR1, DNAJB1, PPP1R16B, WDHD1, MYCL, PALD1,
CXorf66, TRIML1, ZNF771, IPO13, ZBTB2, MID1, STX12, NPIPB8, KCNK17, ACCS, MARCHF7, CCDC185, TIA1, EPB41L4B, COP1, SH3BP1, CD38, XKR7, CBX3, UBXN2A, CORO7-PAM16, IGHD6-13, RBMS1, DCAF11, PYURF,
PGGHG, PAPPA, ANKRD18A, MAP2K5, RHCE, NLRP14, PERCC1, IGHV3OR16-9, HYKK, FOXL3, NISCH, PCSK7, SYT16, NFASC, THBS4, EVA1B, KDM1B, RBM48, SELL, ABCA8, ZBTB32, FRS2, SHISA3, DDX28, KLRG1,
C1orf185, APOM, LHX1, IGLV2-8, MAPRE1, NPEPL1, GSG1L, COPZ2, LOC402624, ICE1, NRBF2, CHRNB2, IL17D, ZFP82, DEFB119, TRBV6-1, F11R, LRRN1, INPP5B, IGDCC4, SPATA13, TTLL11, PON2, C6orf47, OPHN1,
PLXNB2, NIPA1, TIPIN, ABHD12, YIF1A, NKX2-8, DUT, PTPN1, NACAD, NDC1, DRD1, DBNDD1, SPATA17, RPS27AP5, MRO, DDX24, PLA2G5, TBCD, EXOC1L, TAS2R19, LRIT3, MOGAT3, DCLRE1C, ANO10, LIMK1,
PLEKHA3, GOT1, AQP2, SESTD1, TTC32, PTGES, SLC31A2, ZDHHC24, MUCL1, CIMIP2B, NNMT, DTHD1, RHOA, ATP6V1D, SPANXB1, UBQLN3, GDPD5, RWDD3, OVGP1, RBP1, TSR3, IL21, PADI3, IGLV1-40, SMYD1,
IGLV3-22, UNC80, EEF1E1, DAO, MAP4K5, GPR61, ANGPTL3, APBB1, TSPEAR, RCOR1, MNT, CAMTA1, MEOX1, ZSCAN22, CACNA1G, DIRC1, PRR27, GZMM, SLC35F1, LLGL1, GIMAP1-GIMAP5, PRR16, FASTKD1, MBOAT4, MOGS,
GLIPR2, TMEM92, PGBD1, SPATA7, C8G, C8orf33, UTP14A, CCAR2, PPP5C, PSMA7, ALS2CL, ADAMTSL4, MSRA, GTPBP8, VWDE, TMEM88, TEX56P, IL5RA, SULT1C3, SSBP4, POU2AF1, DCSTAMP, WDR90, PRR5-ARHGAP8, SYNPR,
PLPP1, ACSM6, JADE2, SLC16A6, CALB1, ADCK2, MROH2B, NEIL1, CPT1C, FADS1, RIBC2, CFAP91, ZNF107, THSD7B, ARMC9, WNT3, OPN1SW, ZNF426, FAIM2, HARBI1, ZNF202, ZDHHC11B, SPTA1, PTPRU, PIAS3,
FCGRT, UBE2D1, CDC5L, TOP6BL, PRIM1, FCRL1, ERICH6B, ZNF296, SLC30A5, ZNF823, GHSR, E2F2, CMTM5, RUFY4, IGHMBP2, VAMP5, USP34, TPRG1L, SHF, MRPL11, CXCR6, MPG, NPAS4, CLMN, SLC26A4,
MAP7D3, ZBED8, CYP2A7, ACADL, GMIP, CYLD, DLL3, TXNDC9, ZNF155, CAMKK2, ULBP1, LOC112694756, ARL4D, ATP5MF, AP5B1, IGLV2-14, WNT2, SYCP1, JPH3, TMEM266, C5orf46, SNAI3, PRR22, GAL3ST1, SLC29A1,
ZNF487, TMEM59L, RASGEF1C, TXLNB, OR5A2, SH3KBP1, PORCN, C18orf32, PTPRN2, DPEP3, ERMP1, MAML3, FARSA, SCGB2A2, SNIP1, GPR161, UBE3D, CTDNEP1, PACSIN3, ACMSD, ACAD8, EOLA2, NSMCE2, DLK2, PPID,
LIPN, TMEM120B, PIEZO1, ACTA1, MDH1B, TOP2A, LAP3, NFKB2, SDE2, RIPPLY1, CGREF1, THEM6, PAN3, CINP, PLEKHF1, P3H3, ATAD3C, STX10, MRGPRE, AATF, CDADC1, MKRN2OS, FBXL18, NT5C3B, CEACAM6,
PEBP4, ARX, MESD, PNLIPRP3, SLC26A9, PHETA2, NTN4, SOCS7, AKAP8L, YBEY, UTP20, NMUR1, TTC33, LSM7, TONSL, KLK9, FAAH, GABRA4, USP33, PRSS42P, UBR2, TRAPPC5, GDAP2, HMX3, PNRC1,
IFNG, CLDN20, ARHGAP15, PRELID1, TSPAN19, ACOX1, PTBP3, TGM1, MGST1, CIAPIN1, IL7, S100A5, POU5F1B, RASSF1, SSX7, NACC1, SLC38A2, ATP1A4, ENO1, IGLV2-11, LMF1, LURAP1L, SUPT6H, DEUP1, RORB,
INS-IGF2, CLEC16A, VPS72, DGAT2L6, PCDH1, PIGA, IYD, ESAM, COPS5, KLK11, SREBF1, SMC1A, KSR1, LINC02898, RASSF5, HBQ1, ZNF497, OXSM, MAP2K1, MYL11, FCER1A, DDX47, ZFC3H1, PARP2, CYP51A1,
TRHR, TUBD1, ZNF843, SUMF1, PLIN1, PRKAG2, MT1E, OR6J1, BMPR1A, CACNA2D1, TCF7, C1QL2, VMP1, MED31, ZNF880, C1S, SAMM50, RNMT, GPRASP2, SLC25A40, DOCK10, CLEC18C, MOSPD2, ULBP3, HS3ST2,
RBM41, EEF1A1, NOL11, GLMN, CEP70, ACOT12, AGMAT, RNF31, VENTX, CRACDL, FKBP2, POLR2D, LRP5, RXFP4, ATP10B, OAS2, ARRB1, AAMP, OR1F1, TFB2M, NCLN, HEXIM1, CNPY2, ZNF587B, PCDHB15,
RAB39A, BLK, SNAPC2, MS4A6A, PLK3, C2orf76, SDF2L1, ENAH, FNBP1, DUSP16, SKOR1, KCNAB2, ZNF850, OCLN, KDELR1, MYH13, TMC1, ADGB, TMEM255A, SMARCA2, CD151, ARL8A, SAA2, ZNF66, PLSCR2,
FIG4, ATG13, BPIFB4, IGLV3-16, PPIL6, EDDM13, TREML1, UBL4B, CHST13, IMPA2, KCNMB2, MED15, ASS1, DDX5, TRARG1, FBXW2, CCDC38, STRA6, MAPKAPK5, RPEL1, GTF2IRD1, CARD19, ENO2, PPP2R2D, STX5,
EPGN, ZNF550, ITIH6, SKIDA1, SLC27A6, ASGR1, TIMELESS, DHRS12, HCRTR1, RPP38, KDM7A, LMX1B, NMRAL1, KIAA1958, ZNF547, KBTBD12, PDE12, VAX2, NFE2L2, RIN2, GOLPH3, C11orf91, MUC22, IFT20, TPO,
ANKRD29, C6orf141, LMO2, SMCHD1, POU2AF3, BEST2, OR7A17, KHSRP, ATPAF2, MAPK9, SFXN1, NT5C, STAM, RANBP3, CHST5, MAVS, NEDD9, OR4M1, TMEM243, ACSBG1, TSPO, CELSR3, MMP28, ANXA3, TRIM73,
UCHL3, WAS, XCR1, HOXC6, SYNJ2, YEATS4, GPCPD1, COL22A1, COQ2, TRAV34, NAF1, SUCLG2, QRICH2, BCAT2, IDH3B, ZNRF3, ZNF551, PHLDB3, FAM110B, DIPK2A, CABP5, TMED10, FBL, APLP2, MTA2,
PRKCQ, TMCO2, CXCL11, OTOG, PUS3, PDGFC, PLTP, CLIC3, TRIM37, PRDM7, MMP1, ACTR3B, MT-ND4L, KAT5, EZHIP, PROS1, EMC10, TRMT11, SEPTIN10, CSNK1G1, CSMD3, MYO3A, BEND4, MYO9A, MTCP1,
BAG5, KRT39, CASQ1, CAMK2A, CNOT11, PPP4R3B, A4GALT, SANBR, USP15, WARS2, GJB3, AQP7, CGGBP1, HSPA8, FAM76B, TOMM22, WDR3, CLK1, PHOSPHO1, GDNF, CCDC144NL, PINK1, BECN2, BCLAF3, LRRCC1,
LRRC31, CTTN, TRAV38-2DV8, TSSK1B, LYPLA2, AP4S1, CRAMP1, SLC13A3, ATP5MC1, PIK3R4, C1QTNF6, HMG20B, GRIK1, CSGALNACT2, MARCHF10, ADAMTS1, TMEM106C, TEDC1, ZMYND15, TRPS1, ZNF287, GHRL, MRPS6, NR4A2, EPPK1,
C10orf105, INF2, XAF1, TPCN1, PKHD1, TIMP4, CAMK2D, PUS7L, IGBP1, CFAP119, KIF6, ZC2HC1A, SCAF8, ARFIP2, CPZ, PRR35, EIF3G, CHMP7, CST4, CDC42EP1, PPP1R3D, ZNF417, ZNF317, RCN2, CMTM4,
SLC7A10, IMPDH2, PTGIR, GPR52, TEX50, KCTD19, ILDR2, GSN, PSEN1, NOD2, POLDIP3, ARHGEF26, MBD1, ABT1, TMEM255B, FLYWCH1, RPL13A, SLC47A1, ELAPOR1, LCE2A, RTN4R, TPGS1, S1PR4, CTPS2, MYZAP,
VNN3P, GEM, C10orf55, IGLV1-47, HPD, PDE11A, RAB3A, VCPIP1, PNPLA8, LOC102723971, PLSCR3, TEX47, ILK, OR56A5, ARPP19, UNCX, TRAV8-7, RBM22, GABARAPL2, EGFR, DTNBP1, QPCT, MTA1, MON1A, CIAO1,
CHAF1B, OR6V1, MYCBP2, BNC2, PWWP2B, PRKCSH, IWS1, MFSD6L, HTRA2, LCA5L, GPR6, RPH3AL, RMP64, RTP1, DNA2, MTA3, PLAAT1, SEPTIN8, SHOC1, PMS1, FBXL15, ATP5PO, ADD3, PHKB, KRT8,
FAM117B, MRPS7, S100A3, SHD, SHB, FAR1, PBLD, PIH1D1, TMPPE, IL1RN, C2orf42, TMEM169, MAN1B1, PAK4, NBPF20, LSM3, CHIA, PPIL4, SDHD, TMSB15A, NLRC3, CGNL1, NPSR1, CSNK1G3, AACS,
ATG9B, PDYN, RASGRP4, TOR3A, HSPB6, DLG2, DCLRE1A, FOXQ1, MAT2A, KIF15, ETFA, EGR3, CFAP298-TCP10L, THAP2, GPX8, MAP3K10, NSF, NDUFA10, SH3RF3, POC1B, RFTN2, RPF2, SNCAIP, ARMCX1, ZNF671,
RAB38, COMMD2, MTRNR2L1, EML3, FAM153B, UPK3BL1, NDUFA6, SETDB1, INPP5A, ADH5, RPF1, PROK2, LYNX1, REG3A, LOC102724594, SHCBP1, TAS2R13, LAMC1, PLA2G4E, SPEN, TMEM252, MKX, PMCH, SCYGR1, CHD6,
ZBTB17, RDH8, SMAD2, CFAP144, SBF2, NUP37, REC8, PPP1R14B, AMY2B, MYBPC2, PAOX, ATP5PD, ZKSCAN3, RGS17, SGPP2, ZHX3, AHSP, IL5, PLEKHM2, UBL5, FECH, NCKIPSD, PPIL2, ZFAND2B, GPX2,
PYGO1, ALDH3A1, SFI1, SLC26A1, ADIPOR1, ZNF683, CYB5R4, AP1M2, SPRYD7, GFUS, TACC2, KBTBD7, REM1, RAP1GAP2, H2BC15, TIMM44, FGF9, RPL36AL, NR5A2, GOLGA4, RCAN3, ARVCF, CHD7, PNN, RND3,
ABCC2, ALS2, ETF1, CRHBP, KRTAP25-1, OXNAD1, PRR18, PTPRS, TUFM, MAGEC2, BAG2, NIFK, FAM234B, GH1, TBL3, LEF1, COCH, ZACN, STON1, NOL7, TMEM50B, ACTL7A, DPYSL4, PCK1, RCBTB2,
ITLN1, MT-CO2, KCNE3, RPS17, APBB1IP, GFI1B, FBXO32, FAM110A, ACTR6, FLRT1, TEX13D, DEFB114, CDK5RAP3, KRT71, CDC123, RRP8, GNAQ, TMEM50A, JKAMP, VAT1, CDON, STPG1, BMP3, SLC17A6, NYAP1,
HCFC1R1, EPM2AIP1, MT1HL1, ADCY3, ASIC1, RPL19, OSM, SOX12, FAM89B, NSD1, MFAP1, POP7, ERMARD, RALB, LDHA, ATP6V1B2, B4GALT2, SEMA4B, ZDHHC2, MT-ND6, SLAMF9, DEPTOR, NFRKB, NPTXR, UGT3A2,
PACRGL, EAF2, OPRL1, KLF13, RARRES2, MT1G, KDM4D, ZNF69, ADGRG1, TCF20, HTT, TRAJ37, CORO6, MAFF, SLC12A2, ANKRD13B, ADAMTS13, PTN, SLC35D2, PDLIM5, DES, TRBV10-3, SIRT1, EML2, CLRN3,
CYBRD1, NECAB2, TRBJ1-5, FOXA3, IGKV2-30, PDE6A, MRS2, FBXO48, DEFB136, NPB, RAB3D, LPIN3, LRIT2, TP63, MUL1, LHX9, CD300A, UBFD1, EIF4A2, HEXIM2, NABP1, ANKRD34C, BORA, BTN3A2, DPH5,
FITM2, FEZF1, TNIP2, TAF1, THEMIS, CDH12, PHETA1, NEU1, UBXN6, HACD4, SCAMP4, OR10S1, IFFO1, IKZF4, COA3, FBXO33, ALDH1A1, ZC2HC1B, WDR47, C1orf232, POLE, LIF, NAA80, CCRL2, SLC9A1,
KCTD11, TTC28, ELMO3, ADRA1B, ZHX1-C8orf76, RBPMS, AP2A2, PCK2, NRGN, WDR72, SOCS1, MAP1B, SOX21, KLHL25, MATN4, IFT54, ROPN1L, E2F6, CENPV, KCNIP1, AKR7L, ZFP69B, PYCARD, PPCS, ORC1,
ATPAF1, CLUL1, DPP3, ZNF682, VMAC, JPH2, AEBP1, ZNF616, PGBD5, TBX4, FGF7, POT1, KRT86, FANCG, CATSPER1, C19orf48P, JPH4, NID1, DCDC2, PEX11G, SNAPC1, MAOB, WDR4, RFX7, MCM5,
TSC1, GXYLT1, PKD1, IGFN1, DLG1, JADE3, NHERF1, ZNF321P, CYP4X1, TOX3, SLC16A12, ARPP21, ANKRD13A, TXNL1, HS3ST4, FOXO6, MTHFS, EPCAM, CEACAM16, ZSCAN32, PROSER3, CDH4, VEPH1, CNEP1R1, CDC14B,
KLK10, NUP62CL, KLK1, PAPLN, NSUN4, ARL6, NEUROG3, SYAP1, ADAM21, DOCK7, ZDHHC23, TREX1, SNPH, OGN, KCNH5, ZNF774, SZRD1, KCNC1, METTL4, FCAR, GOLT1A, CD247, FAM227A, MT-CO1, PPARA,
PRR11, SPAG5, NPIPA9, TAF1A, MINAR2, SHPK, CHRM5, NPC2, NIN, AQP10, TIMM10B, PPP4R4, ABCB7, PTOV1, ABLIM3, TMEM82, PIAS4, LIFR, ZNF594, POLQ, GGACT, RTL8A, TRMT112, GANC, LPL,
STRIP1, ZNF845, KREMEN1, PHF11, TRAF4, ZIC3, TENM4, ZNF207, PSMC6, NDUFB5, PLCB4, SPACA1, RAB27B, GUCA2A, REG3G, TMEM74B, NECAB3, NHEJ1, RHNO1, CDC23, CILP, PIGV, FOXE1, SMIM33, VPS29,
WFDC13, MMP15, CYTH1, USF3, DPEP2, HSD17B8, CEACAM1, XKR9, TUBB3, AUTS2, LYPD6B, MAGEA4, HDLBP, ELFN2, FYRD1, FAT1, SLC16A14, XRCC4, UBE2D3, CTU2, SLC29A2, PLBD1, ISYNA1, CETN3, ADA2,
NXPH4, DAND5, CNTRL, PRSS1, PKN1, USP7, SAMD14, SPATA9, EGFL6, CRBN, NEDD8, OTOL1, TMEM154, IGHV1-69D, THOC5, DIRAS1, SST, PZP, PROCA1, RAB22A, AKT3, ZNF620, SALL2, SRM, LIAS,
WDR24, CIMAP3, ASMTL, EFS, CCDC142, RPL3, TMPRSS11B, METAP1D, SAE1, BFAR, PLXNB1, OR8S1, MTRNR2L12, TRAV13-2, TRIM26, ZNF513, NUDT18, ADCY10, ZNF414, CDH23, CCDC73, ZBED1, TFAM, APC2, LYPD5,
VDR, C11orf98, GAB3, SP8, EPS15, DMC1, DEFB132, UBOX5, NDUFAF1, DNAJB7, RAET1L, CD84, TRBV3-1, ENGASE, SUPV3L1, LHB, VCL, OR5AU1, TRABD2A, CARMIL3, ITGA3, METTL27, OR2AG1, PBDC1, PDIK1L,
STT3A, C5orf24, IAPP, MYF5, SIGLECL1, OR4C46, SERPINB5, DSTYK, DAPK3, CCDC60, CLEC5A, CIMAP1D, RBBP7, KBTBD6, HGD, ZNF425, WBP11, SPO11, C1GALT1C1, FOXL2NB, NDUFA1, ANKRD12, MYH15, IGHV1-69, DYNC2I2,
PNMA8C, SCAPER, SLC28A3, MTHFSD, TBC1D9, SLC25A18, HSPG2, ZNF74, MPV17L, HPGDS, CRB1, LRRC14B, PLA2G1B, KCTD17, PAGR1, HSD11B2, GLUD2, CENATAC, ZNF696, CEACAM7, RPS15, H2AC14, TMIE, KIAA2012, PPP2R1A,
IFT52, SINHCAF, FAM180A, BMAL2, LLPH, PROP1, TSPAN31, IL17C, RHBG, GPAT3, TCEAL8, SHFL, KIF20A, CCL7, GYPA, RHCG, ZDHHC12, P2RX7, PCMT1, NKX6-3, AFF2, LUZP2, OSGIN1, MAP3K7CL, ATIC,
DDX1, TMC5, ZNF565, FLT1, USP54, BIVM, SLC35G2, ACOT4, CDH10, GRHL2, MBD4, LRR1, PLSCR4, PCARE, EEIG2, SPACA6, PIAS2, SLC4A11, CDK5RAP1, EXTL3, TRAPPC1, H3C1, TMEM163, IFNL3, ACADM,
GCM1, CPLANE1, TBC1D10B, CNNM2, CHMP6, DNAJB14, JUNB, PAM, TRNP1, RNF11, CSF2RA, SSMEM1, LARP1B, CAPN1, SNAPC3, TRBV10-2, MMP17, LAMC2, ZNF341, SUGT1, COLEC11, GATD3B, SMARCAD1, MSR1, FOXP3,
ZNF888, MAPT, CCK, NR2F1, TEAD3, TRAJ9, BPNT2, ENTHD1, TRPV3, ABHD14A-ACY1, BSPH1, TNFRSF25, TRAJ22, FHL2, ZNF572, ADGRE1, SUV39H1, CCER2, NOS3, RNF141, PCP2, RUNDC1, PDIA2, UTP15, IVD,
ACAP1, ZNF267, NTRK3, GBGT1, SH3YL1, VAV1, GMEB1, AQP4, SMC1B, PRDX5, SPACA5, ZNF526, FCGR1BP, OGFR, PXDC1, HTRA1, ATCAY, RNF185, SLC37A2, CYP1A2, AHR, ZSCAN23, CDK3, PPP2R1B, DMRT1,
PABPN1, SLC16A4, TCEANC, CALCOCO2, C1D, GLRA3, PARP9, CREB3L4, SGTA, GALNT17, EPHA4, SLC12A6, ULK1, HIP1R, SLC5A10, RPL36A, TMEM184A, MUC6, MRRF, SRSF4, TRAJ48, PARD6G, PDE3A, OR2V2, MTMR10,
UBE4A, DCTD, ENTPD2, COQ6, IGKV1-27, RBM12B, LANCL3, TBATA, ZFP36L1, PSG1, SORCS3, CHTF18, SMIM28, DECR1, ZNF595, HDGFL1, GGTLC1, MARCHF6, ERO1B, FZD3, CENPBD1P, CYP2S1, HOXA10, CIDEA, MYMK,
ACAD11, SPG11, HRH2, HMG20A, APOL5, C1orf116, SLC2A10, IGHV1-18, NCAPH2, YWHAH, HES6, PANX3, MTCH2, KCNK4, CDH13, MSS51, SLC30A3, COMMD1, ELP1, PRRC2B, NFX1, KHDC3L, RNPS1, VKORC1, CDH24,
EPDR1, CTSE, MCM3, ZNF672, SLC49A3, KRT77, KBTBD13, TTBK2, MRE11, SEC23A, IGLJ2, TTC21B, MTSS2, CLEC12B, YY1, NKX2-6, CNBD1, TRAJ28, RAD51AP1, DMPK, CCDC171, PI15, SPICE1, CRACR2A, RPLP1,
CCL13, CSNK2A3, DOCK1, ISOC2, PHF5A, ZDHHC6, SIPA1L3, USP45, IKZF5, CASTOR2, ERCC5, GDF5-AS1, ANOS1, SH2B3, SCFD1, HMGA1, REV1, TTC19, SCAMP1, SMARCD1, BMPR1B, HDDC3, TRIB3, TRIM66, GDF7,
IFITM3, CHGA, CA4, OR52E8, CCT4, ANKS3, DYNAP, KSR2, GMFB, MSH2, TTLL10, NHP2, NRIP1, PSTK, OR6C70, USP6NL, CHST11, RGS7BP, AP1S3, TUFT1, GNG5, TPM4, GOLGA2, USP27X, MAPK11,
MRPS34, CFAP418, NBPF12, SARS2, PIGX, GALNT15, ARHGAP22, GDPGP1, SLC3A1, PDCL2, ELANE, TMEM183A, PAFAH1B3, NDUFAF8, UBR3, NFIB, CDK14, RPTOR, DMRTA2, ABCD2, SLK, HMGXB4, ZNF670, ANAPC10, EFCAB6,
ERAL1, PPP1R17, DOCK4, TRDMT1, ZBED2, LPAR3, HAVCR2, PRMT1, CELF5, ZNF57, INTS12, OR5T2, TBX6, SDCBP, ZNF224, C18orf21, ABCC4, MRPS2, CHN1, DHRS11, NHSL3, UBP1, DYNC2H1, FAM135A, SIMC1,
SLC4A5, MALT1, TRPC5, CLEC4M, PTPN21, PDGFRA, AMER2, P2RY6, COL4A6, SNX17, CIMIP2A, SMS, SP7, NKX6-2, FCRL2, OR56A4, LGALS2, MAGED2, KLHL33, SDC2, TLX3, DKC1, SDC4, FIZ1, SLC1A7,
KCNN1, LOXL2, WWC2, MDFIC, FAP, TAGAP, RAB19, MIGA1, VPS26A, NFKBID, GPR55, HAPLN3, CD83, PCBD1, ZNF629, NSMCE4A, NDUFA7, SDS, GPR137B, IQCB1, PTPN14, GLCE, AKNAD1, RAD51, NMT1,
LTAP1, DOK7, C5orf67, PLAC1, RAI2, IGHV1OR21-1, F2RL2, ORAI1, CPNE3, UBE2E3, SKA2, EPO, MGAT4D, NOTCH2NLA, PLEKHG1, ANKRD33B, OTOP2, TBX2, PRLHR, FOXK2, PYCR1, PLAAT5, MAP6D1, MS4A15, PDIA4,
LEFTY1, NDUFB11, NUDCD2, AVPI1, LRGUK, PPP2R5A, SIKE1, OR2C1, C11orf52, HSD17B4, LOC645967, SLC17A1, PIPOX, ZBTB41, RAB26, NOX3, IL22, TMEM68, CUL9, HSPH1, PER3, MBLAC2, DBF4B, CDCA4, DEFB113,
FAM9A, GRIN2A, TRAV2, EED, NLE1, FSCN3, NUP85, CCSAP, SLC75A1, SEC62, MEST, RSF1, RPL11, CPPED1, C1orf141, CMIP, TXNL4B, ANO9, EOGT, KCTD16, DAP3, IGHV1-2, GOLGA6L2, MYL6B, NADSYN1,
LBH, MGST3, GREB1L, RRM2, COMTD1, CABYR, OR10Z1, SLC7A13, HOXA5, POU4F3, GSTCD, DNPH1, RRP1, PDCD7, AMPD1, KLK5, KLHL4, IPO8, KLRD1, ATPSCKMT, FSD1, DTYMK, SS18L1, PTPRF, HMGB4,
KLHL26, BACH2, CPA6, GLI3, CYYR1, GAPDHS, PBRM1, SPRY2, TADA2B, KIRREL2, CLSTN3, MROH1, PDE4C, SERTAD4, PPP2R5B, RASGRP3, PIK3C2A, EIF4G1, MED30, USP51, DMTN, SNX3, C1QTNF7, RPS27L, CYP26C1,
TAS2R41, TPM1, ALOX12B, TNFRSF13B, DHX29, KLHL23, SNX29, FCF1, ERBIN, IL23A, FLOT2, KRTAP16-1, FLNA, NAIP, GTF2B, IGLJ6, PGP, CLSTN2, NPPA, SLAMF8, SIRPD, SNX1, UGT1A6, TAAR6, GPR87,
ATP6V1G2, CHURC1-FNTB, CIPC, CCDC194, SLC4A1AP, UMODL1, NOX1, OGDH, SNX9, TMUB1, CD27, PHIP, RAB3IP, RCN1, USP3, RFPL2, PLAG1, SIGLEC5, APLNR, CNPPD1, OR10A4, KLC4, LYVE1, CCDC89, GNB1L,
ZCCHC24, DNAAF6, PDCD2, CAPSL, RAB41, LIN54, SKIL, AHCYL1, NXPE3, CAPN8, RASGRP1, SIK3, PVRIG, AGR3, HACD3, LBHD1, ABCB8, FANK1, TRANK1, NSA2, SLC22A4, OR56B1, OTOP3, CDK15, TLK2,
MZT2A, POGLUT2, ABCG5, RALY, ECEL1, AKAP5, ESPL1, FKSG49, MAPK4, TSPYL4, USP38, PALM2AKAP2, SP9, CREBZF, SLC16A13, COL9A1, ALDH18A1, KLK15, RHOU, GBP3, FBXL14, IQCC, LRRC57, TRAV20, SURF6,
GYG2, NFYC, ISG20L2, CGB1, NARS1, GJA5, USP17L23, SPA17, HOXD3, ATXN3, ARID4B, OMD, MACO1, ELK4, BRD3, CCNF, ATP6V0E2, RDH11, TRGJ1, ALOX15B, ECT2L, LYRM9, MLLT1, EPHX2, MTHFR,
JTB, SRPK3, PUSL1, ZNF785, VKORC1L1, MYH9, CTSK, INTS11, TMEM106B, C19orf38, KIAA0825, CFHR1, NTNG1, TMEM192, VWCE, PGBD3, APEX1, PDS5A, NEFL, BCLAF1, ELP4, UAP1, NOS1AP, TAF11L13, BCKDK,
ZW10, ADGRA3, ACKR3, CHRNA10, BFSP1, PIGM, TRAJ38, CMKLR1, RPL13, PDIA5, PLEKHG3, MKLN1, FUT9, RIPOR2, CAPS2, IGHA1, ZNF722, GMNN, FMO4, CPNE5, RASA2, RHOJ, HPS1, KLHDC7A, QTGAL,
FBXO8, OVOL1, MYH1, SNF8, BIRC5, NT5C1B, DBP, CLCN2, CRYBG3, LGI4, SHOC2, TNFRSF13C, ITGB3BP, FAM241A, TSR2, IDH2, GPR15, USP31, ATOSB, KMT5C, MAGEE1, MCMBP, CP, MAGEA12, PIGW,
HAL, IGHV1OR15-9, ZNF599, MRPS18A, TNIP3, RPS24, AURKC, MLNR, ABCA13, RPL36A-HNRNPH2, ABL2, TMEM25, AFAP1, CAPN2, P4HA2, TAB3, GAPVD1, STRN, SPATA21, DELE1, PDE6G, PLEKHA2, FRMD1, RNF152, BEGAIN,
TMEM270, ATP6V0A2, CAB39, ASPNAT, MORC1, SLCO1B7, CTNNBIP1, ANO5, AP1AR, SPATA6L, CYP11A1, ATF7, PCDHGA5, ARHGAP9, MPL, NEFM, INSYN2B, PRSS23, CADM1, KLK13, MAP1LC3B2, TDP1, MRPL43, SRSF10, EIF3K,
ZNF675, GRIPAP1, DGAT1, TMEM86B, PRSS21, ZNF507, RETNLB, ELMOD1, DRAM2, CD14, ZSWIM1, LZTS1, PRPF31, TOR1AIP1, SCN7A, LRRC2, ARMCX4, THYN1, ART5, DNAH8, RMND5B, MRPL32, TACR3, PPP1R1B, AKR7A2,
NPAP1, SLC35E1, RAB31, TMEM135, MRPL21, CTHRC1, ZBTB49, PSMD5, ZPR1, C10orf67, ZNF347, C20orf203, HCFC1, USP18, CYP4F22, UCK1, REXO1, NANOS3, AP1M1, SLC35F3, NWD1, GLB1L3, ARHGAP8, ADRA2A, SCG5,
IGLV3-32, BANF1, TSPYL6, GLIS1, PSD3, PANK2, TSPAN13, SLC10A7, RHEX, CDK18, SCAMP2, IGFBP4, IFI44L, F2RL1, IGLJ5, GARIN3, GTF3A, PPEF1, PGD, RYBP, ATP2A1, CUEDC2, UBL7, VILL, ATP10A,
SLC7A3, ECHDC1, LRRC24, SLC39A2, FRMD6, ZAP70, CA12, SCRT1, C2orf72, LRRC74A, SNX27, GEMIN4, LSM1, CFTR, ACOT7, RILPL2, RBL2, BAZ2B, MCM3AP, GRM2, BBS2, NR2C2, SNRPD1, PNPLA2, TCP11,
ZNF558, PRKAG3, TMOD3, PRND, CD300LD, SLC24A2, DUSP19, QSER1, GABRB3, USP39, KRTDAP, SPINT2, DPPA2, CCHCR1, RAB29, OR5BS1, CSTA, MEX3C, KLHL8, FEZ2, PEX11A, ANKRD20A4P, IGFALS, TARM1, PSG11,
DCHS2, FAM131A, BRS3, SEC14L6, USP53, SPCS1, SPATS2, MCPH1, ZFYVE21, NCOR1, HOXB6, ZNHIT2, NUP93, POLR2H, TDRD7, HOMEZ, SMIM30, CD1C, VWA1, TAFA5, C8orf88, DDR2, CD7, OLR1, MS4A4A,
SFMBT1, TM2D2, PRPF40B, GSAP, DIAPH1, CEBPZOS, CCDC15, RACGAP1, GTF2E1, GTF2A1, MAP2K2, PRDM14, CDS1, ARK2C, TRIM40, IRX5, PEF1, ACP4, NDOR1, LBX2, B3GNT9, CCDC179, CRPPA, PPT1, CLCN6,
TRAJ21, GPBAR1, IRAK4, C14orf132, APOL2, GALNT8, SECTM1, QRICH1, RPS4Y1, DOHH, PRXL2A, SYT7, SATL1, SLC6A11, SLF2, ZNF221, YARS2, TTC5, GNPAT, GJA8, HFM1, CACNA2D2, ADAP1, CELA2A, TRBJ1-4,
EDN2, MYO5A, ERG, ETFDH, COX16, OR2AE1, ENDOG, IQSEC3, GTPBP4, PPP4C, TM2D3, GNA15, TECPR2, POLD1, ADAMTS19, PREX1, TLN1, CLDN4, SYN2, AMPH, GAS1, PCDHGA4, ACVR1C, MSMP, TIMM29,
STAG1, OR10H5, EMSY, SYF2, SYCP3, IRF4, GGCX, NTSR1, ACBD6, TUSC2, ERCC8, DRC2, LYSMD1, NPR3, SLC38A3, SFTA3, ACTL10, HENMT1, AIMP2, BMP1, ADAM17, PLD5, ZNRF1, PADI4, H1-5,
RTL8C, SPC24, P2RX3, KIF23, ZSCAN29, UTF1, KRTAP5-2, NME4, NADK, KLF10, RAPH1, PSAPL1, H2AC7, NRBP1, MYL10, B3GAT1, RNF7, ADAP2, BMP4, DKFZp434P228, CLEC2A, TMEM129, OBI1, ZNF205, NUP58,
COX5A, USP24, WIPF3, DMRT2, CREG2, ARL6IP6, IRAG1, GCNT1, ZNF354C, OGFOD3, TMPRSS6, CATSPER3, KPNA2, IQCE, C1QBP, DLEU7, HAUS1, FNTB, NXF1, CHSY1, UQCC4, S100A12, BAIAP2L2, AMD1, CCER1,
NEFH, LMOD1, SLC6A17, CRTC2, SMC3, BRD3OS, DCAF8, FAM149B1, TRDJ4, C20orf96, SIX1, TREML2, DYNLL1, TSLIG3A, EXOC3, LILRB5, SLC4A2, CCR7, GHRHR, KNDC1, SPATA46, TMEM184C, ACTRT3, PUS7, CC2D1A,
CKLF-CMTM1, IL1R2, IL3RA, TGIF1, SLMAP, IGHV3-16, HHAT, SDR42E1, INTS6, WNT10B, TRIB1, SETX, COPS3, RLN2, ATP13A4, CEL, XPNPEP2, LOXHD1, BASP1, CCDC184, ANXA2R, MPPED1, COL14A1, RPL28, TMEM230,
PPIG, ABHD8, CHRNA7, LCTL, NFIL3, JCHAIN, MED12L, WDR38, KRTAP4-2, TMEM240, BIN1, UBA5, NFAT5, SIRAL2, BSND, ZGRF1, NR0B1, TERF2, GPR148, IGHD3-9, TYW1, KLF14, TRMT13, USP5, ELOF1,
PRKDC, SLC9A2, GGT6, GPR174, TCTA, GCNA, GALNT2, IDUA, PLCH2, SLC9A9, IL18, ATP5IF1, ALDOA, EPCIP, CCNL2, B2M, LRCH1, THUMPD2, LAMTOR5, MYO15A, KRT1, FLII, TAFA1, KRTAP19-8, ATP5MC3,
YBX2, CYP39A1, BCAN, ADAMTS18, NAXE, PYDC1, CLIP4, GPRC5C, PER1, NUMA1, BCO2, IMPA1, DCPH1, KRTAP13-2, LITAF, FCN3, GARIN1B, RTEL1, ZNF385B, SNRPF, DCUN1D2, DUXB, SLC4A4, TMF1, ECI1,
TRIM4, SPOCK1, ISL2, ABHD11, BRI3BP, MYC, DDX59, H1-2, SAMD11, CD300C, TPPP2, AQP8, CASKIN2, OR11L1, RPL26L1, FMO5, TXN2, ELAVL4, TYRP1, CEBPZ, NOP16, ZNF490, SNX14, RPS20, MAP4K3,
TM4SF4, ZNF441, RGS20, SHKBP1, HBD, ST18, ARHGAP40, CR1L, TAS1R2, TRAV16, RANGRF, RNF39, CAPZB, DPF2, IARS1, MICB, SHISAL2A, PJA2, LYRM1, NAGK, WDR87, POPDC3, C2orf69, SERPINA9, MAPK10,
SETD3, SPIN4, LINC02218, CLOCK, HAP1, IL17RA, DNAH11, ZNF792, KRTAP8-1, TRAV8-2, JARID2, PPP1R14C, SLC16A2, PNMA6F, TSLP, MYPOP, CHLSN, CAPN15, SND1, STK26, OLIG2, ADM2, DNMT3L, DSCAM, SLC6A2,
XKRX, CAPN7, HECTD4, SLC27A4, DNAJC21, CDNF, NDRG2, UROD, STK33, TMEM151A, DYRK1B, IGFBP1, NAE1, POU6F2, ABCB4, GIMAP2, PKDREJ, IFFO2, MR1, RAD54B, METTL24, SFTPB, C19orf44, INSYN2A, BPIFA2,
GPR63, C1QTNF9, SFTPD, SPAM1, MEF2D, ITPR1, GLRA1, HAUS5, APOBR, ODAD2, ALOX5, RABGGTB, ZNF248, NFYB, KIF18A, PHOX2A, HDAC2, FREM1, SWAP70, SFTPA1, KBTBD3, PRDM4, FRK, CCDC28A, ZNF639,
CARMIL2, PAGE1, ADGRL2, TMPRSS13, SPMIP8, APOL3, FAM193A, GATA4, DEFB135, EDEM3, SH3BGRL, ESRP2, ZNF185, UBA2, ZNF699, NEUROD1, BCOR, SLC20A2, ZNF783, RNF214, VSIG8, NUDT16L1, ITGB6, POGK, CPT2,
ABITRAM, FAM131B, MISP, FBP1, TMEM225B, GNPTAB, SRPK1, PSKH1, NYNRIN, ZBTB7C, CBLC, SLC11A2, AGTRAP, GLUL, ZNF225, INMT-MINDY4, RRP36, ATG14, NUF2, MPV17L2, CLDN6, TRBV9, KRT78, STK16, ELP3
